GO0045666 positive regulation of neuron differentiation
Rattus norvegicus, miEAA, miRWalk GO mature

microRNAs (15):
- rno-miR-30a-5p
- rno-miR-214-3p
- rno-miR-200a-3p
- rno-miR-124-3p
- rno-miR-29b-3p
- rno-miR-338-3p
- rno-miR-383-5p
- rno-miR-429
- rno-let-7d-5p
- rno-miR-134-5p
- rno-miR-30c-5p
- rno-miR-190a-5p
- rno-miR-200b-3p
- rno-miR-200c-3p
- rno-miR-376b-5p
